# regulation of protein localization to basolateral plasma membrane

Organism: Caenorhabditis elegans
Source: Gene Ontology annotations
Aspect: biological process
Evidence codes: IEA electronic annotation; IGI genetic interaction; IMP mutant phenotype

Any process that modulates the frequency, rate or extent of protein localization to basolateral plasma membrane.

Genes annotated directly (4):
- sgk-1 (Serine/threonine-protein kinase sgk-1): involved in, IMP PMID:26115433
- cgt-2 (Ceramide glucosyltransferase 2): involved in, IEA
- cgt-1 (Ceramide glucosyltransferase 1): involved in, IGI with sgk-1, cgt-3 PMID:26115433; IGI with cgt-3 PMID:26115433; IEA
- cgt-3 (Ceramide glucosyltransferase 3): involved in, IGI with sgk-1, cgt-1 PMID:26115433; IGI with cgt-1 PMID:26115433; IEA

Identifier: GO:1904508
Synonyms: regulation of protein localisation in basolateral plasma membrane; regulation of protein localisation to basolateral plasma membrane; regulation of protein localization in basolateral plasma membrane
Parent terms: is a regulation of protein localization to cell periphery; is a regulation of protein localization to membrane
Regulates: regulates protein localization to basolateral plasma membrane
